Organism: Homo sapiens
Source: miEAA, miRTarBase mature

microRNAs (5):
hsa-miR-101-3p, hsa-miR-124-3p, hsa-miR-128-3p, hsa-miR-155-5p, hsa-miR-376a-3p

microRNA set: INA
